Organism: Caenorhabditis elegans
Source: Alliance of Genome Resources disease annotations
Evidence codes: IEA electronic annotation

Associated genes (1):
- F22G12.4 (ANK_REP_REGION domain-containing protein;FYVE-type domain-containing protein): implicated via orthology, IEA based on Ankfy1 (Mmu)

Disease: Charlevoix-Saguenay spastic ataxia
An autosomal recessive cerebellar ataxia that is characterized by early onset of cerebellar ataxia, pyramidal tract signs and peripheral neuropathy, has material basis in homozygous or compound heterozygous mutation in the gene encoding the sacsin protein on chromosome 13q12.
Identifier: DOID:0050946
Synonyms: ARSACS; autosomal recessive spastic ataxia of Charlevoix-Saguenay; SACS; SACS-RELATED CONDITION; spastic ataxia 6, autosomal recessive; spastic ataxia, Charlevoix-Saguenay type
Parent terms: is a autosomal recessive cerebellar ataxia; is a spastic ataxia
